Organism: Homo sapiens
Source: MSigDB 2026.2.Hs, GO biological process

Members (9):
CHFR HORMAD1 HORMAD2 HUS1 HUS1B RAD1 TRIP13 TTK ZWINT

Gene list: GOBP_MEIOTIC_CELL_CYCLE_CHECKPOINT_SIGNALING
meiotic cell cycle checkpoint signaling
Exact source: GO:0033313
